Phenotype: chemical compound accumulation: increased ((1->3)-beta-D-glucan)
Species: Saccharomyces cerevisiae S288C
Database: Saccharomyces Genome Database phenotype annotations
Parent terms: is a chemical compound accumulation: increased

Genes whose perturbation gives this phenotype (9):
- BIG1 (Big1p): conditional, classical genetics, elevated temperature (37°C), significant increase in the population of cells that accumulated β-1,3-glucan in the bud PMID:35019680
- GUP1 (O-acyltransferase): null, classical genetics, β-1,3-Glucan increase from 45.0% to 56.7% in the null mutant PMID:17042752
- KEG1 (Keg1p): conditional, classical genetics, permissive temperature (25°C), significant increase in alkali-insoluble cell wall (1->3)-beta-D-glucan content in the mutant (45.0  PMID:17893149; conditional, classical genetics, elevated temperature (37°C), significant increase in the population of cells that accumulated β-1,3-glucan in the bud PMID:35019680
- KRE5 (Kre5p): conditional, classical genetics, elevated temperature (37°C), significant increase in the population of cells that accumulated β-1,3-glucan in the bud PMID:35019680
- KRE6 (beta-glucan synthesis-associated protein KRE6): null, classical genetics, significant increase in alkali-insoluble cell wall (1->3)-beta-D-glucan content in the mutant (43.0  PMID:17893149
- KRE9 (Kre9p): conditional, classical genetics, elevated temperature (37°C), increase in the population of cells that accumulated β-1,3-glucan in the bud PMID:35019680
- MOH1 (Moh1p): null, classical genetics, null mutant containing elevated levels of β-(1,3)-glucan, a cell wall polysaccharide PMID:42404825
- ROT1 (Rot1p): conditional, classical genetics, elevated temperature (37°C), significant increase in the population of cells that accumulated β-1,3-glucan in the bud PMID:35019680
- SLT2 (mitogen-activated serine/threonine-protein kinase SLT2): null, classical genetics, cadmium dichloride (30μM), increased content of β-1,3-glucan relative to wt after engaging cell wall remodeling with cadmium tr PMID:32859590
